Organism: Mus musculus
Source: miEAA, GO Annotations indirect mature

microRNAs (8):
mmu-miR-216b-5p, mmu-miR-290a-5p, mmu-miR-27a-3p, mmu-miR-155-5p, mmu-miR-212-3p, mmu-miR-142a-3p, mmu-miR-216a-5p, mmu-miR-292a-5p

microRNA set: T-helper 1 cell activation (GO:0035711)
